Organism: Homo sapiens
Source: Enrichr library lncHUB lncRNA Co-Expression
Set type: genes whose expression correlates most with the named gene across public RNA-seq samples
Resource: https://amp.pharm.mssm.edu/lnchub/

Genes (100):
- ADAM22 (ADAM metallopeptidase domain 22)
- ADCY2 (adenylate cyclase 2)
- ADGRB3 (adhesion G protein-coupled receptor B3)
- AMER2 (APC membrane recruitment protein 2)
- APBA2 (amyloid beta precursor protein binding family A member 2)
- APC (APC regulator of Wnt signaling pathway)
- APC2 (APC regulator of Wnt signaling pathway 2)
- ASTN1 (astrotactin 1)
- ATP1B2 (ATPase Na+/K+ transporting subunit beta 2)
- BAALC (BAALC binder of MAP3K1 and KLF4)
- CACNG7 (calcium voltage-gated channel auxiliary subunit gamma 7)
- CADM2 (cell adhesion molecule 2)
- CDH10 (cadherin 10)
- CDH20 (cadherin 20)
- CERS1 (ceramide synthase 1)
- CLASP2 (cytoplasmic linker associated protein 2)
- CLIP2 (CAP-Gly domain containing linker protein 2)
- CTNND2 (catenin delta 2)
- DCLK2 (doublecortin like kinase 2)
- DENND5A (DENN domain containing 5A)
- DNAJC18 (DnaJ heat shock protein family (Hsp40) member C18)
- DNER (delta/notch like EGF repeat containing)
- DSCAM (DS cell adhesion molecule)
- DTNA (dystrobrevin alpha)
- FAM168A (family with sequence similarity 168 member A)
- FAM181B (family with sequence similarity 181 member B)
- FEZ1 (fasciculation and elongation protein zeta 1)
- FMN2 (formin 2)
- GDF1 (growth differentiation factor 1)
- GFAP (glial fibrillary acidic protein)
- GPM6A (glycoprotein M6A)
- GPM6B (glycoprotein M6B)
- GPR37L1 (G protein-coupled receptor 37 like 1)
- GPR75 (G protein-coupled receptor 75)
- GPRC5B (G protein-coupled receptor class C group 5 member B)
- GRIA3 (glutamate ionotropic receptor AMPA type subunit 3)
- GRIA4 (glutamate ionotropic receptor AMPA type subunit 4)
- GRIK4 (glutamate ionotropic receptor kainate type subunit 4)
- HEPACAM (hepatic and glial cell adhesion molecule)
- HEPN1 (hepatocellular carcinoma, down-regulated 1)
- JAKMIP2 (janus kinase and microtubule interacting protein 2)
- JAM2 (junctional adhesion molecule 2)
- KCNJ10 (potassium inwardly rectifying channel subfamily J member 10)
- KIF1B (kinesin family member 1B)
- LRRTM3 (leucine rich repeat transmembrane neuronal 3)
- LSAMP (limbic system associated membrane protein)
- MAP2 (microtubule associated protein 2)
- MIR9-1HG (MIR9-1 host gene)
- MLC1 (modulator of VRAC current 1)
- MTSS2 (MTSS I-BAR domain containing 2)
- NCAM1 (neural cell adhesion molecule 1)
- NDRG2 (NDRG family member 2)
- NIM1K (NIM1 serine/threonine protein kinase)
- NLGN3 (neuroligin 3)
- NRCAM (neuronal cell adhesion molecule)
- NRXN1 (neurexin 1)
- NRXN2 (neurexin 2)
- NTRK3 (neurotrophic receptor tyrosine kinase 3)
- PCDHGA1 (protocadherin gamma subfamily A, 1)
- PCDHGA10 (protocadherin gamma subfamily A, 10)
- PCDHGA11 (protocadherin gamma subfamily A, 11)
- PCDHGA12 (protocadherin gamma subfamily A, 12)
- PCDHGA2 (protocadherin gamma subfamily A, 2)
- PCDHGA3 (protocadherin gamma subfamily A, 3)
- PCDHGA4 (protocadherin gamma subfamily A, 4)
- PCDHGA5 (protocadherin gamma subfamily A, 5)
- PCDHGA6 (protocadherin gamma subfamily A, 6)
- PCDHGA7 (protocadherin gamma subfamily A, 7)
- PCDHGA8 (protocadherin gamma subfamily A, 8)
- PCDHGA9 (protocadherin gamma subfamily A, 9)
- PCDHGB1 (protocadherin gamma subfamily B, 1)
- PCDHGB2 (protocadherin gamma subfamily B, 2)
- PCDHGB3 (protocadherin gamma subfamily B, 3)
- PCDHGB4 (protocadherin gamma subfamily B, 4)
- PCDHGB5 (protocadherin gamma subfamily B, 5)
- PCDHGB6 (protocadherin gamma subfamily B, 6)
- PCDHGB7 (protocadherin gamma subfamily B, 7)
- PCDHGC3 (protocadherin gamma subfamily C, 3)
- PCDHGC4 (protocadherin gamma subfamily C, 4)
- PCDHGC5 (protocadherin gamma subfamily C, 5)
- PCYT1B (phosphate cytidylyltransferase 1B, choline)
- PHYHIPL (phytanoyl-CoA 2-hydroxylase interacting protein like)
- PPP2R2B (protein phosphatase 2 regulatory subunit Bbeta)
- PSD2 (pleckstrin and Sec7 domain containing 2)
- QKI (QKI, KH domain containing RNA binding)
- RFTN2 (raftlin family member 2)
- RFX4 (regulatory factor X4)
- RND2 (Rho family GTPase 2)
- SALL2 (spalt like transcription factor 2)
- SCD5 (stearoyl-CoA desaturase 5)
- SLC1A3 (solute carrier family 1 member 3)
- SNN (stannin)
- SOX2 (SRY-box transcription factor 2)
- SPARCL1 (SPARC like 1)
- SYT11 (synaptotagmin 11)
- THRA (thyroid hormone receptor alpha)
- TMOD2 (tropomodulin 2)
- TRIM9 (tripartite motif containing 9)
- VXN (vexin)
- WASF3 (WASP family member 3)

Gene list: LINC00391
